Organism: Homo sapiens
Source: Probes & Drugs

Targets (9):
- IMPA1 (inositol monophosphatase 1): biochemical pActivity 4.9
- MAPK1 (mitogen-activated protein kinase 1): biochemical pActivity 4.6
- MAPT (microtubule associated protein tau): biochemical pActivity 4.4
- MEN1 (menin 1): biochemical pActivity 4.85
- GLF: biochemical pActivity 4.72
- KMT2A (lysine methyltransferase 2A): biochemical pActivity 4.85
- PTPN11 (protein tyrosine phosphatase non-receptor type 11): biochemical pActivity 4.75
- LMNA (lamin A/C): biochemical pActivity 4.65
- HTT (huntingtin): biochemical pActivity 6.25

Compound: PD232583
